Set: PMC5883378 F2
Species: Homo sapiens
Database: Enrichr library PFOCR Pathways 2023
Study: PMC5883378
Set type: genes read from a pathway figure of a published paper
Resource: https://pfocr.wikipathways.org/

Genes (12):
- TRAF6 (TNF receptor associated factor 6)
- IRF3 (interferon regulatory factor 3)
- TRAF3 (TNF receptor associated factor 3)
- TLR7 (toll like receptor 7)
- TLR2 (toll like receptor 2)
- TLR6 (toll like receptor 6)
- IRF7 (interferon regulatory factor 7)
- TLR3 (toll like receptor 3)
- TLR5 (toll like receptor 5)
- TLR4 (toll like receptor 4)
- MAL (mal, T cell differentiation protein (MAL blood group))
- MYD88 (MYD88 innate immune signal transduction adaptor)
